# establishment of protein localization to chromatin

Organism: Mus musculus
Source: Gene Ontology annotations
Aspect: biological process
Evidence codes: IBA biological aspect of ancestor; IEA electronic annotation; IMP mutant phenotype; ISO sequence orthology; ISS sequence or structural similarity

The directed movement of a protein to a part of a chromosome that is organized into chromatin.

Genes annotated directly (4):
- Lrwd1 (leucine-rich repeats and WD repeat domain containing 1): involved in, ISS; IBA; IEA; ISO
- Parp1 (poly (ADP-ribose) polymerase family, member 1): involved in, ISS; ISO
- Mir208b (microRNA 208b): acts upstream of or within, IMP PMID:24137001
- Nipbl (NIPBL cohesin loading factor): involved in, IBA

Genes annotated directly: involved in, IEA; ISO (6):
- Macroh2a2 (macroH2A.2 histone)
- Ruvbl2 (RuvB-like AAA ATPase 2)
- Wbp2 (WW domain binding protein 2)
- Macroh2a1 (macroH2A.1 histone)
- H1f5 (H1.5 linker histone, cluster member)
- Ctcfl (CCCTC-binding factor like)

Identifier: GO:0071169
Synonyms: establishment of protein localisation to chromatin
Parent terms: is a establishment of protein localization to chromosome
